Zfp811
Mus musculus, miEAA, miRTarBase mature

microRNAs (7):
mmu-miR-150-5p mmu-miR-1983 mmu-miR-3110-5p mmu-miR-412-3p mmu-miR-5125 mmu-miR-5127 mmu-miR-541-5p
